GO term: beta-glucosidase activity
Species: Mus musculus
Database: Gene Ontology annotations
Description: Catalysis of the hydrolysis of terminal, non-reducing beta-D-glucose residues with release of beta-D-glucose.
Identifier: GO:0008422
Synonyms: beta-D-glucosidase activity; beta-glucoside glucohydrolase activity
Parent terms: is a glucosidase activity
Child terms with annotated genes: steryl-beta-glucosidase activity (2); cellobiose glucosidase activity (1)
Aspect: molecular function
Evidence codes: IBA biological aspect of ancestor; IDA direct assay; IEA electronic annotation; IMP mutant phenotype; ISO sequence orthology; ISS sequence or structural similarity

Genes annotated directly (3):
- Gba1 (glucosylceramidase beta 1): enables, IDA PMID:22659419; IMP PMID:22659419; IEA
- Gba2 (glucosidase beta 2): enables, IDA PMID:22659419; IMP PMID:22659419; ISS; IBA; 2 more
- Lct (lactase): enables, IBA; ISO; IEA
